cardiac right ventricle morphogenesis (GO:0003215)
Homo sapiens, miEAA, GO Annotations indirect mature

microRNAs (350):
hsa-let-7b-5p hsa-let-7d-5p hsa-let-7i-5p hsa-miR-1-3p hsa-miR-101-3p hsa-miR-106a-5p hsa-miR-106b-5p hsa-miR-10b-5p hsa-miR-1193 hsa-miR-1197 hsa-miR-122b-3p hsa-miR-1237-3p hsa-miR-124-3p hsa-miR-1247-3p hsa-miR-1251-5p hsa-miR-1252-5p hsa-miR-1253 hsa-miR-1264 hsa-miR-1267 hsa-miR-1277-5p hsa-miR-1279 hsa-miR-128-3p hsa-miR-1281 hsa-miR-1287-3p hsa-miR-129-1-3p
hsa-miR-129-2-3p hsa-miR-129-5p hsa-miR-1292-5p hsa-miR-1297 hsa-miR-1304-3p hsa-miR-1305 hsa-miR-130a-3p hsa-miR-130b-3p hsa-miR-132-3p hsa-miR-133a-3p hsa-miR-1343-3p hsa-miR-137-3p hsa-miR-138-5p hsa-miR-139-3p hsa-miR-140-5p hsa-miR-141-3p hsa-miR-142-5p hsa-miR-143-3p hsa-miR-145-5p hsa-miR-1468-3p hsa-miR-148a-3p hsa-miR-148b-3p hsa-miR-151a-5p hsa-miR-153-5p hsa-miR-17-5p
hsa-miR-181a-5p hsa-miR-1827 hsa-miR-183-3p hsa-miR-185-3p hsa-miR-190a-3p hsa-miR-191-5p hsa-miR-192-3p hsa-miR-193a-3p hsa-miR-1976 hsa-miR-199a-5p hsa-miR-199b-5p hsa-miR-19a-3p hsa-miR-19b-3p hsa-miR-200a-3p hsa-miR-200b-3p hsa-miR-200c-3p hsa-miR-203a-3p hsa-miR-203a-5p hsa-miR-204-5p hsa-miR-208a-5p hsa-miR-208b-5p hsa-miR-20a-5p hsa-miR-20b-5p hsa-miR-21-3p hsa-miR-21-5p
hsa-miR-211-5p hsa-miR-212-3p hsa-miR-214-3p hsa-miR-219b-3p hsa-miR-223-5p hsa-miR-2392 hsa-miR-23a-5p hsa-miR-23b-5p hsa-miR-24-3p hsa-miR-25-3p hsa-miR-2681-5p hsa-miR-26a-5p hsa-miR-26b-5p hsa-miR-27a-3p hsa-miR-299-5p hsa-miR-29a-5p hsa-miR-29b-3p hsa-miR-301a-3p hsa-miR-301b-3p hsa-miR-302f hsa-miR-3065-5p hsa-miR-30a-5p hsa-miR-30b-5p hsa-miR-30c-5p hsa-miR-30d-5p
hsa-miR-30e-5p hsa-miR-31-5p hsa-miR-3121-5p hsa-miR-3127-3p hsa-miR-3134 hsa-miR-3140-3p hsa-miR-3153 hsa-miR-3158-5p hsa-miR-3163 hsa-miR-3187-3p hsa-miR-3192-3p hsa-miR-32-5p hsa-miR-335-5p hsa-miR-338-3p hsa-miR-340-5p hsa-miR-34a-3p hsa-miR-34a-5p hsa-miR-34b-3p hsa-miR-34c-3p hsa-miR-3529-3p hsa-miR-3613-3p hsa-miR-3616-5p hsa-miR-3618 hsa-miR-3622b-5p hsa-miR-363-3p
hsa-miR-3658 hsa-miR-3661 hsa-miR-3662 hsa-miR-3666 hsa-miR-367-3p hsa-miR-3679-3p hsa-miR-3689d hsa-miR-369-3p hsa-miR-3690 hsa-miR-3691-5p hsa-miR-375-3p hsa-miR-376b-5p hsa-miR-376c-5p hsa-miR-377-5p hsa-miR-378a-3p hsa-miR-378b hsa-miR-378c hsa-miR-378d hsa-miR-378e hsa-miR-378f hsa-miR-378h hsa-miR-378i hsa-miR-3920 hsa-miR-410-3p hsa-miR-422a
hsa-miR-4252 hsa-miR-4276 hsa-miR-4278 hsa-miR-4279 hsa-miR-4282 hsa-miR-4295 hsa-miR-4307 hsa-miR-431-5p hsa-miR-4315 hsa-miR-432-3p hsa-miR-4326 hsa-miR-4428 hsa-miR-4434 hsa-miR-4435 hsa-miR-4446-5p hsa-miR-4452 hsa-miR-4465 hsa-miR-4470 hsa-miR-4475 hsa-miR-448 hsa-miR-4480 hsa-miR-4485-5p hsa-miR-450b-3p hsa-miR-4516 hsa-miR-4521
hsa-miR-4531 hsa-miR-4537 hsa-miR-454-3p hsa-miR-455-3p hsa-miR-4635 hsa-miR-4656 hsa-miR-4659a-5p hsa-miR-4659b-5p hsa-miR-4687-5p hsa-miR-4688 hsa-miR-4695-3p hsa-miR-4698 hsa-miR-4701-5p hsa-miR-4713-3p hsa-miR-4720-5p hsa-miR-4722-3p hsa-miR-4722-5p hsa-miR-4728-3p hsa-miR-4752 hsa-miR-4755-5p hsa-miR-4762-3p hsa-miR-4768-3p hsa-miR-4772-3p hsa-miR-4776-3p hsa-miR-4790-5p
hsa-miR-4795-5p hsa-miR-4799-3p hsa-miR-4802-3p hsa-miR-489-3p hsa-miR-499a-3p hsa-miR-499b-3p hsa-miR-5003-3p hsa-miR-5006-3p hsa-miR-5009-5p hsa-miR-5011-5p hsa-miR-510-3p hsa-miR-511-3p hsa-miR-5190 hsa-miR-519a-3p hsa-miR-519b-3p hsa-miR-519c-3p hsa-miR-519d-3p hsa-miR-524-5p hsa-miR-526b-3p hsa-miR-539-5p hsa-miR-548a-3p hsa-miR-548ac hsa-miR-548ae-3p hsa-miR-548ah-3p hsa-miR-548aj-3p
hsa-miR-548aj-5p hsa-miR-548am-3p hsa-miR-548aq-3p hsa-miR-548ar-3p hsa-miR-548aw hsa-miR-548az-3p hsa-miR-548az-5p hsa-miR-548bb-3p hsa-miR-548c-3p hsa-miR-548d-3p hsa-miR-548e-3p hsa-miR-548f-3p hsa-miR-548f-5p hsa-miR-548g-5p hsa-miR-548h-3p hsa-miR-548j-3p hsa-miR-548l hsa-miR-548n hsa-miR-548s hsa-miR-548t-5p hsa-miR-548x-3p hsa-miR-548x-5p hsa-miR-548z hsa-miR-555 hsa-miR-5571-5p
hsa-miR-5582-3p hsa-miR-5584-5p hsa-miR-5585-3p hsa-miR-5588-5p hsa-miR-5590-5p hsa-miR-561-3p hsa-miR-5684 hsa-miR-5692a hsa-miR-5694 hsa-miR-5700 hsa-miR-5701 hsa-miR-5703 hsa-miR-573 hsa-miR-574-5p hsa-miR-576-3p hsa-miR-580-3p hsa-miR-582-5p hsa-miR-588 hsa-miR-596 hsa-miR-602 hsa-miR-607 hsa-miR-6079 hsa-miR-6082 hsa-miR-6085 hsa-miR-6086
hsa-miR-6134 hsa-miR-618 hsa-miR-619-3p hsa-miR-619-5p hsa-miR-623 hsa-miR-631 hsa-miR-638 hsa-miR-6506-5p hsa-miR-6512-5p hsa-miR-6513-3p hsa-miR-655-5p hsa-miR-656-3p hsa-miR-660-3p hsa-miR-665 hsa-miR-6727-3p hsa-miR-6733-5p hsa-miR-6736-3p hsa-miR-6739-5p hsa-miR-6740-5p hsa-miR-6742-3p hsa-miR-6743-5p hsa-miR-6747-3p hsa-miR-6749-3p hsa-miR-6750-5p hsa-miR-6756-3p
hsa-miR-6770-5p hsa-miR-6779-3p hsa-miR-6783-3p hsa-miR-6787-3p hsa-miR-6789-5p hsa-miR-6791-3p hsa-miR-6802-3p hsa-miR-6808-5p hsa-miR-6813-5p hsa-miR-6816-3p hsa-miR-6822-5p hsa-miR-6824-5p hsa-miR-6826-3p hsa-miR-6829-3p hsa-miR-6832-3p hsa-miR-6833-5p hsa-miR-6840-3p hsa-miR-6851-5p hsa-miR-6852-5p hsa-miR-6853-5p hsa-miR-6867-5p hsa-miR-6880-5p hsa-miR-6882-5p hsa-miR-6884-3p hsa-miR-6885-3p
hsa-miR-6886-3p hsa-miR-6890-3p hsa-miR-6893-5p hsa-miR-7159-5p hsa-miR-765 hsa-miR-766-5p hsa-miR-769-3p hsa-miR-7845-5p hsa-miR-7847-3p hsa-miR-8055 hsa-miR-8056 hsa-miR-8058 hsa-miR-8062 hsa-miR-8063 hsa-miR-8080 hsa-miR-8485 hsa-miR-885-3p hsa-miR-92a-3p hsa-miR-92b-3p hsa-miR-93-5p hsa-miR-940 hsa-miR-943 hsa-miR-95-5p hsa-miR-9500 hsa-miR-98-5p
